Organism: Caenorhabditis elegans
Source: WormEnrichr library Coexpression Predicted GO Biological Process 2018
Set type: genes predicted for the term from their co-expression with genes already linked to it

Genes (36):
ari-1.4, asfl-1, cas-2, cec-7, chl-1, com-1, cyn-9, dna-2, dxbp-1, eri-5, exo-3, hcp-4, htp-2, immt-2, inx-22, ipla-3, lin-52, mcm-10, nasp-2, polh-1, psf-2, R02D3.8, rad-51, rde-4, rsp-5,
sep-1, skp-1, such-1, sun-1, syx-4, T19H12.2, taf-6.1, ufd-1, wbp-11, wee-1.3, Y49F6B.9

Set: DNA replication, removal of RNA primer (GO:0043137)
